Organism: Homo sapiens
Source: Enrichr library BioPlex 2017
Set type: proteins that physically interact with the named protein or belong to its complex
Resource: http://bioplex.hms.harvard.edu/

Genes (14):
CLK3, LLGL2, NIFK, NKAP, PNN, SPIN1, SPIN2B, UBE2E3, ZC3H18, ZNF214, ZNF263, ZNF324B, ZNF786, ZNF816

Gene list: TOPORS
